Organism: Homo sapiens
Source: DGIdb

Targets (5):
- GATA4 (GATA binding protein 4): PharmGKB
- VKORC1 (vitamin K epoxide reductase complex subunit 1): inhibitor; ChEMBL, TEND, TTD, TdgClinicalTrial
- CALU (calumenin): PharmGKB
- STX4 (syntaxin 4): PharmGKB
- CYP2C18 (cytochrome P450 family 2 subfamily C member 18): PharmGKB

Compound: ACENOCOUMAROL
